Phenotype: Absent hippocampal commissure
Species: Homo sapiens
Database: Human Phenotype Ontology gene annotations
Description: Absence of the fibers that connect the contralateral hippocampi via the crura of the fornix and run beneath the posterior portion of the corpus callosum.
Identifier: HP:0033646
Synonyms: Agenesis of the hippocampal commissure
Parent terms: is a Abnormal hippocampus morphology

Genes with this phenotype in their diseases (1):
- DCC (DCC netrin 1 receptor): gaze palsy, familial horizontal, with progressive scoliosis, 2 (OMIM:617542, 3/3)
